# protein K11-linked ubiquitination

Organism: Danio rerio
Source: Gene Ontology annotations
Aspect: biological process
Evidence codes: IBA biological aspect of ancestor; IEA electronic annotation; ISS sequence or structural similarity

A protein ubiquitination process in which ubiquitin monomers are attached to a protein, and then ubiquitin polymers are formed by linkages between lysine residues at position 11 of the ubiquitin monomers. K11-linked polyubiquitination targets the substrate protein for degradation. The anaphase-promoting complex promotes the degradation of mitotic regulators by assembling K11-linked polyubiquitin chains.

Genes annotated directly (5):
- anapc15 (anaphase promoting complex subunit 15): involved in, ISS
- anapc4 (anaphase promoting complex subunit 4): involved in, IBA; IEA
- asb11 (ankyrin repeat and SOCS box containing 11): involved in, ISS
- cdc26 (cell division cycle 26 homolog): involved in, ISS; IBA
- ube2s (ubiquitin-conjugating enzyme E2S): involved in, ISS

Genes annotated directly: involved in, IBA (4):
- anapc2 (anaphase promoting complex subunit 2)
- anapc13 (anaphase promoting complex subunit 13)
- anapc5 (anaphase promoting complex subunit 5)
- anapc1 (anaphase promoting complex subunit 1)

Identifier: GO:0070979
Parent terms: is a protein polyubiquitination
